increased thymus tumor incidence
Mus musculus, Mouse Genome Informatics, Mammalian Phenotype annotations of single-gene genotypes

greater than the expected number of neoplams in the thymus occurring in a specific population in a given time period

Identifier: MP:0010365
Synonyms: increased thymic tumor incidence; increased thymic tumour incidence; increased thymus tumour incidence
Parent terms: is a abnormal thymus morphology; is a increased gland tumor incidence
Child terms with annotated genes: increased T cell derived lymphoma incidence (57)

Genes whose perturbation gives this phenotype (1):
- Fen1 (flap structure specific endonuclease 1): Fen1<tm2.1Bhsh>/Fen1<tm2.1Bhsh> PMID:24608430

Further genes annotated to more specific terms (57):
Trp53bp2, Ifng, Fdxr, Rnf8, Prkdc, Mgmt, Trp53, E2f1, Runx1, Pole4, Thim, Rgsc142, Pold1, Ikzf1, Uimc1, Igh-V, Prf1, Kras, Rad50, Pml, Msh2, Cdkn2a, Pms2, Mtf1, Bmf,
Trp53bp1, Nbn, Cdkn2c, Atm, Mcm4, Mlh1, Atad5, Spi1, H2ax, Srpx, Ndrg2, Tcf3, Trp73, Igh, Rc3h1, Egr1, Pten, Mdm2, Cop1, Skil, Stk38, Prdx1, Brca2, Zeb1, Xrcc6,
Mir146, Epm2a, Brca1, Cdkn1a, Hace1, Lig4, Chd2
